Set: SUP35
Organism: Saccharomyces cerevisiae
Source: YeastEnrichr library PPI Hubs BioGRID 2018
Set type: interaction partners of the named gene

Genes (187):
SGT2 MIP6 RAD23 SIS1 RPG1 END3 FAS1 RVB2 SPT7 TMA46 ACC1 REG1 ENO2 UFD4 EFT1 NMD2 CDC19 KAP123 SEC21 FPR3 SLA2 ARP3 SEC26 RPS10B VMA1
TDH2 TDH1 RPN11 RPL13B SBP1 RPN2 SEC27 PET9 HCR1 HHT1 HSP104 SUI3 clpB NRD1 PUF6 NAB2 IRC20 RNQ1 RPB2 HSC82 NOC3 DHH1 ADH1 NAN1 RPL16B
NAB6 AIF1 AIM4 SSA1 FAS2 UFO1 N6AMT1 RPL16A URN1 ASC1 MRPL23 ILV2 SPT15 PAB1 GLE1 VMA2 ARC40 GIS2 URA2 ARP2 RDN25-1 HEK2 UBP8 DDR48 TMA108
ARC35 RPL4A PMP1 SPT5 SSE1 SAP185 TUB2 RPL3 SUS1 URA1 LPD1 RLI1 RPSA GCN1 NAM7 LSM4 PUB1 UPF3 HEM15 RRP5 URA7 HSP60 CDC48 YDJ1 COP1
VPS13 PRC1 MCM6 STI1 TUB1 PMA1 GFA1 SAM50 DCP1 RPN10 NAB3 RPL21A CRN1 TEF1 MSS116 AHP1 UTP8 PIM1 SCM3 HHT2 HSP78 KAR2 PIN3 UBC DSN1
RDN18-2 CLB2 YEF3 HOG1 RDN18-1 FAA1 SLA1 RPN1 CCT8 VPS5 NOP58 CMR1 SSA2 SUP45 HSP42 PFK1 LSB1 SSB2 GCD6 TPK1 TIF35 ACT1 RPS20 CCT6 SSC1
BAR1 GAL4 TEF2 SAM1 SSA4 YHR020W TOM1 UBP3 NAF1 PDI1 SAC6 RDN25-2 EFT2 PLB3 BRE5 VPS3 ITT1 TSA1 TRM12 RPS6B ABP1 PRP43 HSP26 PGI1 FAA4
SEC23 PUF2 UTP4 CRM1 RPL6B ATXN3 SSB1 SAP190 SUP35 ATP1 NOP56 GCN5
